# neurohemal organ

Organism: Drosophila melanogaster
Source: Alliance of Genome Resources curated wild-type expression

Gland of the endocrine system from which neurosecretory substances are released into the hemolymph.

Genes expressed here (1):
- Ddc (Dopa decarboxylase): (larval stage, in situ reporter) PMID:12885565

Further genes annotated to more specific terms (175):
Ac76E Agpat3 Akh amn amon Ance apt AstA-R2 Atet Atf3 Bacc bond br btn Burs CadN Calr Cam cer CG10286 CG10479 CG10527 CG11437 CG11723 CG12814
CG13186 CG14253 CG18473 CG31145 CG31676 CG4968 CG5532 CG6118 CG7900 CG8888 CG9184 CG9876 Chc Cpr11A CR43276 crq Crz Cyp18a1 Cyp4g1 Cyp6g2 Cyp6t3 Cyt-b5 dare dib dimm
Dop1R1 Dop2R Drat drd Dref Dyrk2 EcR eEF1alpha1 eIF4EHP Eip75B esg ex Fas2 Fmo-2 FMRFa foxo fray ftz-f1 fus Gagr gce gl Glt Gprk2 GrlHz
GstE14 Herp HLH54F Hmbs Hmgcr hng3 Hr4 Hr51 Hs6st Hsp60C Ilp5 ImpE2 INPP5E InR Ipp Irk1 ITP jdp jhamt kn kni Kr-h1 Ldh Ldsdh1 Lk
Lk6 lncRNA:CR43857 lncRNA:Hsromega lola Lsd-1 Lst Meltrin Met milt mld Mob2 mrt MSBP Msr-110 Myc Nak Nap1 NK7.1 Nos nvd ouib Pbgs pes Phm phtm
PICK1 Pka-C1 Pkg21D Plc21C pnt Proc Prx2 Ptip Rbp6 rdog Reg-5 retn Rho1 sad salm Sap130 sc SCaMC Sdc Sirup Snmp1 sNPF spen spir spok
spri SREBP sro Start1 Sumo Sur svp svr Tep2 tim tok tor Treh trp tsl ttk usp Vha100-4 vkg vvl wdb woc wun zfh1 Zip89B

Identifier: FBbt:00005757
Synonyms: neurohaemal organ
Parent terms: is a cell cluster organ; is a endocrine system component; is a gland
Child terms with annotated genes: prothoracic gland (73); larval thoracic perisympathetic organ (7); corpus cardiacum (70); corpus allatum (59)
